Factor: ETV1 (ETS variant transcription factor 1) (part 4 of 5)
Species: Homo sapiens
Database: GTRD 20.06
Method: at least one ChIP-seq meta-cluster of the factor in the promoter, -1000 to +100 bp from the transcription start site

Bound genes, continued:
CEBPA-DT, ENSG00000227014, TMEM116, TRADD, DUSP1, TP53I3, LINC01852, MBOAT7, REV1, COL13A1, STX6, SMAD2, ZNF284, EHHADH, MVB12A, RP9, ZNF546, SRBD1, LINC01143, FBXO9, CDK5RAP2, PIM2, ZC3H12A, RGS14, HYLS1,
ZNF134, ZNF524, METTL15, GTSE1, SMIM7, DYNLL2, CUL2, RPL39, PPM1H, DCPH1, ZNF181, SLC60A2-DT, VGLL4, TECPR2, WASHC3, RBM27, FCGRT, HELQ, TNFRSF10A-DT, NUDT1, DUSP10, AC104123.1, NACA4P, NAA20, HOMER1,
ENSG00000244541, CCDC183, PPIC, MPDU1-AS1, EP400, FBXO7, CASP8, ZNF670-ZNF695, ZNF433-AS1, GAR1-DT, METTL3, ZYX, RNVU1-3, HK2, COA6-AS1, KIAA1671, AL359710.1, CBX3, AL139035.1, KHDC1, DIAPH3, TMEM198B, RMI2, LOC729732, PLPP4,
BICD2, SLC4A3, FAM219B, MAP1S, ZNF787, RANBP10, MIR3621, ZNF573, MFN2, AC018926.2, ENSG00000272752, EIF3G, COQ3, FLAD1, C1orf174, REPIN1, OSER1-DT, DERL2, XAB2, ENSG00000259826, UBOX5, SPPL2A, ENSG00000272523, PREX1, AFG1L,
GNA13, MARCHF10-AS1, KCNIP3, UGGT1, ENSG00000257379, ZC3H3, FAM168B, POPDC1-AS1, NFYA, TMEM200A, SMKR1, HCG18, GEN1, TANC1, COA1, ID2, LOC101927588, ANKRA2, CLN5, PLCXD1, ZFTRAF1, CPSF3, VTI1A, LINC00707, EIF1B,
ANO6, NDC1, DLGAP1-AS6, LATS1, NXPE2, ENSG00000271200, ENSG00000261459, WDR27, CLCN2, MRPL52, FAM193A, LCN8, EPN3, PPP2R3B, LEF1, CBX5, TCIRG1, ATG4B, KCNJ2-AS1, MTMR4, WDR3, RASSF5, MIR3659HG, ENSG00000229947, VILL,
TRIP11, SCAND3, ENSG00000279962, MIP, MCRIP2, IL1RAP, LOC101928087, NIPA2, OSBPL1A, AL451137.2, MRM1, TIPE1, VPS9D1, GPR155, VAMP8, THBS1, ANKLE2, AC012366.1, PEX13, AL109945.1, VGLL3, ANGPTL6, LRWD1, GTF2IRD2B, CXADR,
TRMT1, ENSG00000278013, BICRAL, MHENCR, PPP2CA, AP2B1, HARBI1, ENSG00000224086, PAK4, AP006547.1, ENSG00000235010, AC002310.2, ENSG00000244560, ENSG00000257221, DNMBP, RNVU1-31, FBXL19, ENSG00000258941, LINC02366, ERAP1, URGCP, ABCC12, SLU7, MRPS31P5, ZNF706,
ATF3, MFSD1, SUMF2, HIRA, SLC26A4, CAB39L, ENSG00000217159, SYT11, RABL2A, WASF3, ZNF432, CA14, C11orf24, SMAP2, AC090970.2, CYFIP1, ZFP37, FANCI, GCFC2, PEX39, AC011455.1, UBE2V1, PTGES3L, ENSG00000281010, DAZAP1,
SNORD43, SLC35A4, ENSG00000145075, MCM4, SLBP, AGPAT5, ARHGAP33, SPCS2, ENSG00000279369, SQOR, SCMH1-DT, HLCS, MYO5B, NHLRC3, DCTPP1, KDM2B, LPAR6, AL121906.1, CSNK1G3, CASC11, EOGT, NDUFS4, ASPHD2, TRAJ59, NFIB,
STAT5A, VPS33B, WDR70, AP1S2, GFER, ENSG00000196826, CAGE1, FOXP4, METTL14-DT, NLGN4Y, TUBAL3, TMTC3, GRM7, COA6, SLCO4A1, CRLF1, FAM167B, LOC124903670, XRN2, TPTE2-AS1, ATP1A3, ENSG00000267858, ZMIZ1, ADH5, CCDC157,
AHDC1, RND3, WWC2-AS2, NEMP2, RAB3D, SLC29A3, RAB40C, MICU2, FMR1, NUTM2A-AS1, CCNJ, SEC24C, G2E3, INTS10, ZNF212, AP000911.1, LOC107986277, CFAP91, CPLANE2, PYGL, FERMT2, ENSG00000250348, ENSG00000223725, SLC30A7, SAMD10,
RANBP9, RPIA, AL021408.1, GJC2, C8orf44, RPGR, FAM89A, LINC01535, SRRM2, SUPT20H, MIR5700, HPGD, ZBTB9, VPS37C, SLC52A3, TOMM40, GASK1B-AS1, NCK1-DT, GSTZ1, CCPG1, ALDOA, ENSG00000257252, WDR91, SMTN, CFAP119,
HMGA1, SVIL, ANGEL2, PPP1R1B, RASSF1, VPS39, CHMP2A, KLHL24, MCF2L2, SEC22C, SMC2, ATR, LMNB1, CAMP, LRRC2, NANOS1, BSN-DT, HMGB3P18, FHL2, ARMC10, Telomerase-vert, ENSG00000265028, RPF2, MAPK14, HTRA1,
SERINC4, NAALADL2, VASP, AHSA1, ZNF724, EFCAB6-DT, NSMCE2, ATOSB, DNAH12, BCKDHA, GNPTG, NDUFA12, LYSET, LTBP1, ARHGEF11, SRD5A3, TTC32, PDK3, DLEU2, AC242426.3, GIN1, PCM1, LRRC37A3, C1orf226, SETBP1,
MACF1, ENSG00000179277, ENSG00000244619, GNPDA2, ASB6, ARSI, TSC1, HEY1, PHF11, ENSG00000262759, VMP1, SRXN1, ABR, SLC75A1, ZNF438, PDE4A, MMP28, NRSN2, GRIN1, BASP1-AS1, HK1, SPIN3, TM2D2, ZNF774, NUDT5,
INTS5, PRDM6-AS1, TUBA3C, PA2G4, FKBP10, RPL23P2, STAT5B, G3BP1, CNIH1, MIR638, ENSG00000240454, RNU6-1216P, RCOR3, RBM12, C4orf33, CDC42, GRHL3, PLPP6, ZNF25-DT, UROS, PVR, LOC102723834, IFT140, PARVG, PCSK5,
AKAP7, MIDEAS, AC005523.1, SLC27A6, ZNF486, ENSG00000251003, SORBS1, ELOVL1, PCGF6, TSR2, NCAM1, SCAMP5, FBF1, MRPL40, ENSG00000271576, NOD1, TENT5D, EHD2, ENTREP3, KLHL2, LINC01013, TSPO, ENSG00000247324, LINC03052, GSTO2,
TMEM54, ANAPC15, PCYT1A, YY1AP1, MST1, NRN1L, VAMP4, SNHG11, DSCR8, SKIDA1, CFAP61, DCAF4, AUP1, ENSG00000264630, TOMM5, ZNF610, WDR37, SOX8, ENSG00000253552, DKK2-AS2, CDKN1B, DR1, RPL27, SH3PXD2A-AS1, HERC6,
GTF2H2C, ENSG00000272762, KRT19, SLIT3, LINC02803, HDAC5, NTM, STX16-NPEPL1, FBLN1, ENSG00000225760, ZNF558, GXYLT2, NCEH1, AAMDC, ZNF767P, PARS2, ARHGAP19-SLIT1, PKN2, UFD1, LZTS2, STK26, PKM, CAMKMT, APAF1, ENSG00000269107,
MAB21L3, ENSG00000268889, SP140, METTL25, RNF220, GRB10, IL5, ZNF329, CIAO2B, MIR1915HG, SSR4, CAPG, AQP4-AS1, CDK1, ENSG00000236617, AC254633.1, PEDS1, ENSG00000203804, VASN, LCA5, PLEKHA8, NAMPT-AS1, GID8, HOXA1, AP003071.3,
ENSG00000259115, NCBP2, AL390254.1, SNAPC2, ZMYND12, MTMR2, ARHGDIA, NMNAT1, HLA-F-AS1, USP39, PPIL1, RITA1, MED22, EIF5A, SYNCRIPP1, VWA1, APBB2, SLC4A1AP, ABCB8, AC092155.1, RNU6-316P, CDCP1, CSRP2, SRP14-DT, ZNF705A,
CEP164, SLC25A1, TFG, GPR37, SLC2A9, DYM, NDUFAF4, CD276, TBX6, MIRLET7F1, LINC01227, KDM3A, SPIDR, ENSG00000228288, ENSG00000227179, OFD1, GSK3B-DT, ENSG00000272888, AP003419.2, ADCY3, AL139288.1, HLCS-AS1, MSL3P1, NOL8, RASD1,
AC051619.7, EML3, ZNF674, COTL1, TUBB4B, IRF6, MAT2A, ENSG00000260927, OPLAH, CALD1, RPL35P9, ITPRIP, ADIPOR1, FLI1, TERF2, SLX4IP, TRAJ10, C12orf75, AL137802.2, LINC00896, ADPRM, RNASEH2A, AC145285.3, RNGTT, TRMT13,
MIR4734, NPHP3, SRRT, AC019211.1, COPS3, MYO7A, BCL7C, LOC100419046, LPIN3, FFAR3, XXYLT1, MEMO1P4, TARID, SPATA2, AC034102.6, TMPO, AMDHD2, TXNIP, THOC2, NFKBIL1, PABPC4L, CDK5RAP3, ST6GALNAC1, RDH10-AS1, STEAP2-AS1,
SCO2, TXLNB, EREG, RABGAP1L-DT, VAC14, PEDS1-UBE2V1, SETD4, NACA, MUC12-AS1, ADAM22, CDK13, PHKG2, LSR, LMAN2, THOC1, MAU2, ZNF697, ZW10, PNRC2, SLC1A7, ENO1, ELFN1-AS1, ENSG00000272195, SALL2, TMEM50B,
TBC1D19, REXO2, ENSG00000230310, PNPLA7, MCMBP, MIR618, HNRNPA3, ANKHD1, AFF3, IL17RD, VWA5A, SLC4A11, CTCF, ENSG00000233203, INTS14, RIDA, YLPM1, MTARC1, BNIP2, THBS3-AS1, PRIM2, DKKL1, TAF6, SMAD1, JMJD1C,
GDF11, CSTF3-DT, AGBL2, SCMH1, RAB34, ZBTB47, TLK2, CBX7, ACTE1P, ENSG00000213160, PARP4, TKFC, VPS72, WFS1, SYTL1, UQCC6, AL449423.1, PRAME-AS, TEX14, ENSG00000236869, SRSF9, IL2RG, THAP7, SASS6, DNAAF8,
AP002893.1, ZNF821, ZBTB12, HERPUD2, WWOX, CHD2, ENSG00000243243, RASAL2, DOCK6, COQ6, ZC2HC1A, PIAS2, RPL13, ENSG00000277524, ENSG00000230438, NAA50, ENSG00000184220, ENSG00000240063, MIR5702, EVC, LARP7, ADD3-AS1, ZC3H10, NANP, AC024575.1,
ENSG00000271949, ZBTB11-AS1, FOXP2, GLRX3, COMMD6, GET4, BRSK2, SSBP4, DUSP6, IFT46, IGF2BP2, EHBP1L1, SH3YL1, KDM1A, SIPA1L1, NNT, UBE2S, AL137071.1, SEZ6L2, TMEM201, LINC02015, LINC00339, DDX50, TXNL1, ILDR2,
ENSG00000273340, SLC4A4, GAS2, TNFRSF19, WASHC5, PARP8, NQO2, LOC124900339, RNY3P11, BAG4, ENSG00000225914, PDPR, C8orf76, ZBTB41, PPM1F, FOXO1, CACHD1, MAML1, AL353803.2, SLCO4A1-AS1, SLC37A1, PLEKHA8P1, RAPGEF3, NDUFA13, AL162231.2,
CYC1, ITGAE, C1QTNF6, GCC2-AS1, GPC4, AC016738.1, DCUN1D3, ENSG00000249519, SULT1C2, COX8A, TXNDC12, HTD2, EFNB3, MAN2B2, VPS11, EXTL2, RPS6KA1, NOX5, CSNK2B, SHISA2, SEC61G, SMIM20, LINC00536, KLHDC9, ASXL2,
H3C7, FAM20B, CFAP92, AC078846.1, PRPF6, TAF13, INPP5E, AC084876.1, SEPTIN2, CAPRIN2, SNORD13, ENSG00000259424, LINC01962, CDC7, AC105219.2, HMBS, HYI, LOC101928965, RAB5A, SH2D3A, NDFIP2, TRAPPC10, AC005746.2, NEO1, GRWD1,
HOMER3, DDX3X, SELENOS, SP1, ENSG00000225720, S100A1, FAXDC2, ENSG00000159216, LRRC27, MKRN3, ENSG00000223653, MIR301B, EFNB2, ARLNC1, RCCD1, PPP1R21, SRCIN1, CHRNB1, SHMT2, HOTAIRM1, SND1, IGFBP3, MIR4755, ACADM, ZNF581,
SMAD3, ENSG00000279029, NTNG2, NKX3-1, EMILIN1, IL18R1, ENSG00000267280, ENSG00000234784, EPHX1, BCAM, NAGK, ECHDC2, WRAP53, KRT2, COXFA4L2, MYCBP, MIR7849, AURKB, IER2, SP100, MPZL3, MAPK7, ARSA, LZIC, BTF3,
SHOC2, SIN3B, LNCATV, ITPR1, ENSG00000262660, C6orf52, ALKAL2, ENSG00000179101, AC069148.1, ENSG00000265342, DAGLB, PODNL1, IRF2-DT, KATNAL2, PRDM2, TAF9, NSMAF, RSRP1, RRP15, B2M, FPR1, INSL6, CENPL, DOCK7-DT, NUDT8,
METAP1D, RAB8A, DRC2, PPARGC1A, TNFRSF10B-AS1, AP1M1, MTERF3, RAD50, COIL, POLR1G, AC096920.1, PTK6, C9orf78, CAAP1, ZFHX3-AS1, UNC45A, NANS, FBXL6, TOMM22, LINC00898, KCNS2, TTC3, ZNF233, ELAVL1, UNC13B,
BTC, ATP13A4, ENSG00000280734, XPNPEP3, LOC124900372, EXOSC1, EXD1, LGALS3BP, ATP6V0D1-DT, RPP40, ASF1A, RAB14, RAB3IP, METTL25B, PTK2, DELE1, CACYBP, ENSG00000237073, AC022007.1, HNRNPU, LINC02723, NCOR2, RBM22, ZNF283, WNT10B,
LOC105372430, CYSLTR1, NEURL2, CYBC1, MIR4665, LRIF1, SFR1, COMTD1, RBMX2, MAP2K2, USP1, AL132712.1, MAP3K3, AL080276.2, INSR, ZBTB37, NUP88, ARHGEF12, KCNIP4, ENSG00000159239, VPS37A, ERGIC1, LINC00886, CRYBG1, ENSG00000228274,
KATNIP, COPS7B, MOCOS, PYM1, RGL2, ENSG00000224157, ANAPC11, SLC25A29, UTP11, BMP8B, ASAH1, ENSG00000280331, PHACTR2-AS1, TBK1, ITM2C, RAP2A, SLC39A8, ZNF311, DNAJB6, POLE, ENSG00000235924, ERC1, DOK1, ALYREF, SYNDIG1,
AL353708.3, TTC27, USP30, ITGB5, NAPRT, LOC283299, ATG4C, GABPA, AL589642.2, SMAD3-AS1, RPL35A, POLA2, FHOD3, RRP7A, LIMA1, YBX1, DSP-AS1, NLRP3, MGST2, SMC5, TM2D3, RNU5B-1, ST13, TDG, BCKDHB,
ZNF224, CCT6B, SUPT7L, ZNF496, RIMOC1, ENSG00000255045, FOXP1, ENSG00000145979, TUT1, PSEN1, Z99943.1, DTYMK, MIR199A2, EHD3, ENSG00000261485, CAMSAP2, ENSG00000255679, LINC03033, IZUMO4, TOX-DT, C11orf91, GDF15, HIGD2B, KCTD10, GOT1,
PCDH8, REXO4, SFXN1, SHISA9, TOLLIP, EPHA4, CEP68, MIR5087, FBXL3, RELA, ENTPD7, ACOT7, COX7C, TUSC3, TAF1D, BCL11A, NR3C1, ELMO1, GPR158, COMMD7, WDR17, IRX5, LOC124900414, SUPT3H, MYH9,
ZFX, LINC01587, ENSG00000262633, ENSG00000262481, PMEPA1, ANKRD1, ZNF319, NDOR1, ENSG00000272410, PHYHIP, AMIGO2, TCEA2, RPL19, TAPT1-AS1, HEXD, FAM50B, RALY, AL645608.1, ANKAR, PER2, RFWD3, ELP1, TXN2, HIPK2, GSTA4,
NOP16, TMEM242, ENSG00000281348, ENSG00000279409, PIGO, AATF, WEE1, LRCH4, ZNF778-DT, RAB33A, TENT2, MIR4435-2HG, TWSG1-DT, TMEM185B, SHLD3, PSMA5, METTL13, SYNE2, CST3, MUTYH, FBXO11, GRSF1, PGGT1B, SNCG, NDUFA6-DT,
CEP85L, SLC1A5, ALKBH2, MCCC2, CFAP184, AC125603.3, TREX1, AC026688.2, TAGAP-AS1, ENSG00000229931, PARD3B, UTP4, SVIL-AS1, ODAD1, ENSG00000274934, TLN1, DESI2, AC245140.2, MDH2, TMEM129, ANLN, ITGA1, ENSG00000250629, TNFSF18, MMP24OS,
LINC01353, NIPAL3, CD68, KRABD2, ARF3, B4GALT1, AL392046.1, ENSG00000256966, AC025580.3, ICAM3, CCNB3, AL137060.3, DPY19L2P4, ENSG00000225513, ENSG00000270876, IMPDH1, PPP6R1, ENSG00000258653, DDR1, AC017053.1, AP001432.1, DDHD2, ENSG00000225234, LOC124900192, GGT7,
ENSG00000251301, OMA1, ENSG00000283234, ZNF689, CD63-AS1, RANBP3, SELENBP1, RHOBTB3, RNF187, MGP, CCDC162P, AZI2, HPS5, GUCA2A, INTS6, KLHL20, ENSG00000267598, CACTIN, PDGFA, TBC1D22A, SOCS4, WHRN, UQCR11, SLC48A1, PSME4,
ZNF507, TRPC4AP, SBDS, TCF7L1, CCDC9B, ENSG00000272662, AC068724.1, H1-0, CCDC93, RIPK4, GAD1, IFT122, PIGP, SNORD95, DKK2, INKA2-AS1, ARIH1, CD101-AS1, PCID2, GFI1B, ST3GAL6, PRSS23, LAPTM4B, AC005972.3, ARRDC2,
AL096869.3, CPEB1, KCTD18, IFT22, LOC124902439, EPIC1, MARCHF10, TRIM62, AL391262.1, CLIP4, SLC22A5, HAGHL, SNIP1, ENSG00000204121, GATC, GIT2, RUFY3, TMEM182, DLC1, DTX3L, ENSG00000172014, ZNF747-DT, ARL2, CEP135, COPS5,
CD63, MPI, GRM1, POFUT2, BRWD3, ZMYM2, INTS2, CRYBG2, ELMO2, TSC22D4, ZNF765, KCTD21-AS1, ATAD5, H4C5, ATAT1, DCP1B, ENSG00000269307, LINC01460, NIT2, IDH3G, GINS3, C2orf76, PROSER1, RHOT1, ENSG00000197912,
ZNF300, BCAN-AS2, DNAJC4, MAFB, ENTPD6, ENSG00000230024, ENSG00000283352, ENSG00000265574, TLNRD1, OPA1, MFSD6, RNU6-678P, EMBP1, RNU12, NAA40, CFAP58, ZNF521, DIAPH2-AS1, GPR141, ASPM, SLC71A2, ATF6, RBM18, LDB2, MAP1A,
ZNFX1, ZBTB44-DT, ANGEL1, DIPK1A, ZNF138, PCNX3, MICOS13, VPS16, RNU6-1276P, BEND4, HLA-B, NDUFB6, PEBP4, KARS1, SLTM, ENSG00000272273, TNC, RASAL2-AS1, ZNF619, NEU3, BAZ1B, NPTN, CD22, ZFP69, C19orf25,
LAMTOR5-AS1, NINJ2-AS1, JMJD8, PRKACB, PRDM11, GABRR1, CGGBP1, ENSG00000261071, TLE1, ENSG00000224786, PFDN5, SYNE4, VARS2, FOXC1, ING5, ENSG00000159712, STN1, ZNF654, USP2-AS1, LOC124903031, ENSG00000267477, JRK, GDAP1, SMARCE1, OGG1,
AC023481.1, GTF3A, TIMM10, HSD11B1L, MRRF, RUSC1, FBXO15, ZNF48, DIS3L-AS1, BCAP29, ATXN2-AS, RPS5, TP53RK, CENPS, MGAT5, ENSG00000272277, NCKAP5L, C5orf22, CCDC159, ELOVL3, ENSG00000280367, DGLUCY, PCSK9, LOC101927702, VPS26BP1,
EFCAB7, ENSG00000235354, JKAMP, ENSG00000277466, DDX6, POMT2, RBMXL1, WDR45, ENSG00000254454, TECR, EFCAB14, ENSG00000262728, CDK18, ENSG00000258539, ACP2, ARMC6, STAMBP, MACROH2A1, CEACAM16-AS1, DPAGT1, LAT, E2F4, KCTD2, CNOT8, PITPNM1,
SRGAP1, STAU2, PPP4R3A, XKR6, BEX4, SAMD9L, ENSG00000213204, ATP5ME, ENSG00000259580, GATM, LINC02090, ENSG00000251445, CFL1P1, ZNF606-AS1, REEP3, C17orf75, TMEM175, GPRC5D-AS1, YTHDF2, LRRC23, ZWILCH, LINC01985, ENSG00000278997, LOX, GALK1,
RPS20P20, LINC01038, ZNF470-DT, ODAD3, CCDC7, ENSG00000256276, ENSG00000280417, SMARCD1, ZNF563, USP42, MFF-DT, AC011731.1, C2CD2, APBA3, AKTIP, AC005632.3, POGK, TSHZ3, MGAT2, HELZ, FN3KRP, MAP7, RABEPK, FEM1A, ADIPOR2,
DRG2, ENSG00000203441, ENSG00000282840, SELENOOLP, CCDC74A, ATN1, SLC39A3, LAP3, PHGR1, RPSAP31, SH3RF3, ACD, RSL24D1, ALG5, ENSG00000255254, ZKSCAN2-DT, IPO7, IGF2, FAAP24, SNHG32, NOL10, HSD17B1-AS1, AP001412.1, MOCS3, BRD2,
YAP1-DT, NPHP3-AS1, TMEM248, ENSG00000146147, ENSG00000279320, SCFD2, WDR35, CNTN2, ENSG00000255568, IPO5, MIEN1, LLGL2, ENSG00000267287, LLGL1, FABP5, GNG12, TINF2, PABPC1L, KIAA2013, SLC35B4, MEIS1-AS2, ABRAXAS2, CEP89, FBXW9, ATF7-NPFF,
LPGAT1-AS1, CEP57, ZBED6, TMEM156, PTPN12, RNF113A, AC119427.1, GABRA1, NOL3, RPL13P5, RAET1E, ENSG00000253893, AC020910.5, IRF3, PSMD4, LACC1, AREL1, SNF8, CPNE1, TGDS, MRM2, AC079305.1, OSCAR, MAFK, ETS2,
LOC105372480, ZC3H18, GFOD3P, ENSG00000279673, ZNF589, C11orf71, ZNF394, XCL1, MIR3678, NCCRP1, HEXIM2, TMED2, SNHG4, ENSG00000267532, ENSG00000214900, CTBP2, AIRIM, IFTAP, DENR, FOXN2, EYA3, MIR4669, PPP4R2, AC118553.1, POPDC1,
MRPS23, PRDX5, BZW1-AS1, ENSG00000226819, ECI2-DT, SIPA1L3, BTN3A2, UBQLN1, PMP22, SHC4, AARS1, PDIA4, RAB12, CD163L1, LINC01572, RASSF4, FBXL13, AL132711.1, VHL, GATA3, SFXN5, GPC2, ZNF213, ENSG00000280233, PSMA7,
PENK, POLR2D, ENSG00000273812, PATE2, ZNF69, LINC02098, COPB1, MRPL10, BANP, AC009988.1, LINC01128, NCK1, LINC01619, CCDC174, ZCCHC10, EMC3, CLASRP, MIR191, DMAC2, SLCO5A1, C10orf95-AS1, EIF1, TMEM178B, ZBTB33, REXO1,
SNAPIN, HEG1, PHLDA2, LOC100419928, RALB, ATPSCKMT, IMPA1, PDP1, BX322234.2, GALK2, ZFP62, TSPAN12, CPB2-AS1, USP33, OAS3, AC093484.2, RBBP6, LINC01812, AC022916.1, NOL12, SAMD15, CHD9, HNRNPL, MED15, RAB11FIP5,
CHN2, TMEM218, TMEM198, SPACA5, MTF1, DBT, SLC26A11, TRAM2, RBM26-AS1, NRM, ENSG00000232807, DBF4, CEMIP2, KAT14, SHROOM3, ITGA2, YJU2, DNAH8, CCDC125, ICE1, HNRNPK, LHPP, RPL41, LANCL2, SNRNP40,
LOC124905119, KSR1, ENSG00000224161, TBC1D9B, BRPF3, EHD4, DPM3, MDC1, PPTC7, PLSCR3, ZNF70, RAD21, DFFA, ENSG00000227398, TNPO2, CDK9, TNK1, OGA, PSMB1, ENSG00000235280, TENM4-AS1, SPACA6, FIS1, ENSG00000178882, S100A13,
UAP1L1, CARD19, ENSG00000184414, AD000671.3, IGLV3-21, PCNX1, SDF2L1, CABP1-DT, PFN1, ADAT3, RAD51D, ENSG00000225728, CMTM6, NCOA2, CYP51A1, BOLA3-DT, MAPK6-DT, LOC100505774, GSAP, BIRC2, LINC00670, AC004241.4, LETM2, KIAA0586, UBE2Q2P1,
ENSG00000278993, TFCP2L1, DUT, MEGF8, GPR179, BIN1, AGO4, LYRM2, TMEM161B, FCF1, TRPC6P5, PCDHGB1, STARD13, NKIRAS1, DMAP1, TRIM52, FOXN3, BATF2, AL031665.2, TASOR, GSN, PICALM, RPS6, ITGAV, SCAND3-AS1,
FUCA1, LOC124904048, EDEM2, ANAPC5, MIR4674, LINC01776, CHERP, ENSG00000251161, EME2, AC092279.1, ARHGAP32, SSBP3, CNTRL, PRSS16, AC103740.2, SRP54, ZNF226, MAP3K12, TCF25, PPP2R1B, AKT1S1, GANC, RAD9A, PERP, MSX1,
OTUD5, ENSG00000254483, BHLHA15, TFIP11, ABCG2, NDST1, TMEM69, DPCD, LRRC49, TIMM17A, DCDC1, ENSG00000261423, PPM1N, FAM227B, SIRT1, AC019130.1, CDK17, COPB2, RPN2, NDUFC2, XRRA1, GYPC, NFYC, KRTAP5-AS1, ZNF184,
NT5C, BANK1, NAXE, IP6K2, RSAD1, SNRPB2, USP6NL, ENSG00000260156, TMEM191A, AC010325.2, COG4, GLMN, STAU1, ENSG00000220804, BRIX1, TEX41, IRF1, POLE2, SLC41A1, RPL39L, PRSS27, RAB7A, GPBP1L1, MDGA1, TDRP,
LOC101928796, ATL2, CLIC2, CLCN3, BCDIN3D, PLTP, PSMD8, SNORD3J, PRCP, AC040914.1, MORF4L2, LOC124902280, ENSG00000254779, NUDT12, WASL-DT, DPH3, ADAMTS6, ZBTB49, EBLN3P, IRGQ, EMC1-AS1, ITPKB-IT1, TNKS2, ZNF493, LINC02281,
MRPL27, GUSBP1, PDE4D, RNF6, AL160411.1, TBC1D1, MIR3936HG, ITPRID1, SMARCA1, MINPP1, ATP1A1-AS1, PPT2, ENSG00000256514, AKAP12, ENSG00000237854, ZBED11, TUBG1, AMDHD1, AC103724.3, RAB30, MBNL1-AS1, ELP5, ENSG00000272269, FHL1, SUZ12,
PRKRA, RER1, LEPROT, AC078850.2, ENSG00000241456, CDYL2, SPAG8, PGBD2, CDKN1A, CPT2, AC009486.1, TRIP4, S100A10, IGFBP6, AC004470.1, PTK7, BTG2-DT, ELF1, SUGP2, AC015726.2, CA5B, COPG1, ENSG00000259687, MROH1, AC114730.1,
MGST3, ARRDC3-AS1, AC127002.2, RNF213-AS1, ADGRL2, IPO4, MIR5093, ENSG00000251298, AACS, EPCAM, ENSG00000263682, HERPUD2-AS1, ENSG00000253603, PARD6A, ERCC5, DDX3Y, RNF32, ZBED8, SF3B1, SIK3, ANKRD36, ENSG00000226200, CMIP, RBM27-POU4F3, ENSG00000256377,
PARP1, AC104961.1, MRPL24, PLEKHB2, AC027307.1, XKR9, TRAF6, CDCA3, MTND2P28, CHTF8, FOXK2, LINC02453, CDV3, AC008906.1, ZNF84-DT, HSPA8, LINC01623, MSANTD2-AS1, COX6C, GRHL2, HPS1, RAD21-AS1, PJVK, LOC100130612, PYROXD2,
TCHP, NSUN4, RADIL, ACOT8, SBNO1-AS1, TPX2, DNTTIP1, ENSG00000260669, SNRNP200, RSRC2, CHST11, ZNF396, EEF2, TIGAR, HMGN2, ST3GAL1, STARD4, BORCS5, CASP3, SETD5, SEC11A, ZBTB16, MRGPRX4, ZNHIT1, SH3BGRL3,
ANP32E, PTPN18, ZNF266, MCM8-AS1, DENND2D, NEURL1-AS1, ADAT1, STRADA, NECTIN2, RNF43, PRORSD1P, C10orf143, ADCK1, SUGT1-DT, RAD51B, SLC25A23, MAN2A1, C1orf21-DT, LIMD2, PRUNE1, IFT80, SURF2, SERINC1, RNMT, FGD4,
HSP90B1, STRIP1, SKIC2, LOC124906712, PKIB, TSPAN1, ENSG00000260861, ENSG00000280254, ACOT4, MARK2P19, DLD, TRMT112, SPINK4, KMT5B, P2RX1, TMEM147-AS1, ITCH, TKT, RNU6-899P, AC016876.3, MRPS34, BCRP8, SF3A1, SLFN12, IFNGR1,
ENSG00000259467, PPP1R9A, LAMC1, NAB2, WNK1, RNF20, PGBD5, MIR4522, GSK3B, DLX1, DLGAP4, PTCD1, RAB19, DHODH, ENSG00000237053, PPID, CD6, ENSG00000258636, STK17A, PMS1, AKR1D1, ZNF696, TSLIG3B, MIR4733HG, ZDHHC1,
ENSG00000264920, TMEM37, AJ003147.1, HAPSTR1, ZNF671, ZNF763, LOC101928295, HOXA6, PCNT, AC008734.2, TMX3, FPGS, ENSG00000257327, CSPP1, ZSCAN9, MELTF-AS1, LOC102723324, DHRS11, LRIG2-DT, TADA2A, LOC124904686, LINC00933, DPEP1, RPL26L1, HOOK1,
SLEAR, GMCL1, MYBL1, RN7SL381P, RAB26, TTC28-AS1, NRXN3, TNIP1, LOC124900361, IST1, ANTXR1, UQCC4, LINC02282, KLF2-DT, ZNF25, AC112721.2, RN7SKP116, ZNF260, PLPP5, ENSG00000223473, SELENOK, CKLF-CMTM1, ENSG00000273345, AL033381.2, MCM3,
APOLD1, PPP1CA, ARFIP1, ENSG00000272562, AC123595.2, TEFM, ZNF616, ENSG00000230482, ENSG00000272679, MCM10, UBE2D1, CDC42EP5, AC007249.1, EXOSC4, STX5-DT, RAP1B, RNU6-122P, NPLOC4, C10orf90, DCLK1, MIR99AHG, MFSD12, PCGF1, ENSG00000229559, ZDHHC5,
CSMD3, TMCO4, IGF2BP2-AS1, BTNL8, BRINP3-DT, TRAM1L1, RING1, SMC1A, ATP8B1, ENSG00000260565, WARS1, GATB, ENSG00000283263, ARPC1A, MAP3K4, ALDH3A1, ENSG00000141858, ZNF625, Z99572.1, ENSG00000260498, PSME2, WDR7, WIPF2, AP003501.1, TEP1,
FAM110A, EPB41L4B, ENSG00000245768, AC131934.1, ARHGEF4-AS1, ENSG00000214646, SNORD42B, ENSG00000225205, BRF1, ENSG00000254791, CLDN10, DPP10, ADCK2, POLE3, COMMD4, ENSG00000225510, ASH1L, ZDHHC16, ZNF143, SF3B6, EXTL3-AS1, PPP1R37, ZNF280D, MIR5188, ENSG00000224418,
COQ10B, ENSG00000230385, TEX264, MRPS12, PPIEL, ABCC1, SNORD2, PIGV, CAMK2N2, MIR4664, RIN2, CYB5R4, CBL, LPCAT4, MANEA, NAMPT, ANK1, BAK1, LOC101927993, BCAS1, GLUL, ZKSCAN7, SLC38A9, SOX2-OT, LMNB1-DT,
ENSG00000270578, AP001266.2, USF1, CD248, AL445309.1, SCARB1, SCN9A, SNAP23, ZNF316, C6orf62, POLA1, FRMD6, TRIM27, MRPS2, CRPPA-AS1, FN3K, TGIF1, MYO1C, COG1, AC245014.3, SNX14, RDUR, GNG2, NUFIP1, LINC03008,
MIR3613, PPP1R13B, TMF1, TRIM59-IFT80, ADGRF3, DCAF16, ENSG00000228459, STARD10, WDR53, ENSG00000249141, RC3H1, ENSG00000278334, SLC29A2, EI24, SYDE1, CWC27, MAEA, LSP1, SLC30A9, LOC101926907, SLC38A2, NEK8, ENSG00000272525, NQO1-DT, KMT2A,
ACVR2A, ZFAND3, RRS1, CCER1, PGAP3, TSPAN10, MAP2K5, DYRK3-AS1, KCND2, LAMTOR1, HS3ST2, TUBB, AL033384.1, CHRNA5, NUDT18, TRERF1, TRIM13, FER1L5, AC079313.2, TTC7B, SCAT1, MIB1, ZMIZ1-AS1, WAS, PSMD3,
LHFPL5, DPM2, TTC39C, CCT5, ZNF776, ENSG00000272933, NSD2, HEATR5A, LBH, MIR3913-1, NUDT13, HOXA10-HOXA9, TCF7, DBI, COPS8, ENSG00000185168, EEF2KMT, RBM28, ENSG00000254027, PIK3R4, RPL15, PFKFB4, ENSG00000274259, ENSG00000230165, HSPE1-MOB4,
USP24, ANKRD18B, ENSG00000258457, ZNF768, TBC1D24, ENSG00000259475, TLK1, URM1, SAR1B, EXOSC8P1, RNF40, PLP2, ASAP3, HNRNPUL2, VAMP7, RPGRIP1L, MIR1205, AC074099.1, CACNA1C-IT2, AC008763.1, EIF3J-DT, FBXO33, ENSG00000239911, ZNF121, ATP13A1,
HSF2BP, INTS15, LRRC28, ELP2, RAPGEF6, DROSHA, KAZN, YAE1-DT, HSD17B4, RN7SKP192, MAP4K2, F13A1, ZNF41, MIR155HG, GADD45B, LOC105369908, AP003064.2, PCBP4, CHCHD7, RAP1GAP, HOXA11-AS, AC008572.1, LMAN1L, DDX17, HNRNPA0,
RCOR1, LOC105370103, SYNM, ENSG00000247699, RNF145, ARRDC1-AS1, EFEMP2, CDH13-AS2, DHRS13, PET117, PSMC6, RHOQ, HSD52, ENSG00000236677, AL161756.1, LINC02377, DCTD, RSPH1-DT, AC092944.1, PTER, SAT1-DT, PATZ1, GAS2L1, AAAS, NINJ2,
ZSWIM3, SZT2, ENSG00000282682, CCDC88A, CASC2, STEAP1B-AS1, BRD9, DORIP1, DHRS1, HTT, NEPRO-AS1, ACHE, SFT2D1, MUC1, MIR548H5, CA8, SH3RF1, CYB5A, ZDHHC7, LINC00639, SRSF4, DTNA, FADS1, FER, LINC01690,
LRRC14, ENSG00000281676, NDUFB7, LINC00460, GABPB1, RB1CC1, TDRD12, TAF12, AP001596.1, USO1, TNS2, ABHD13, SAMD4A, DNAI1, BASP1, VPS53, INO80B-WBP1, FAM76B, TSPAN31, ARHGAP11A, ENSG00000257488, TIMCC, ALG3, PRLHR, ENSG00000272250,
FBXO34-AS1, UBR4, ZNF341, PHLDB3, ENSG00000239969, SNX3, CATSPERT, PTPRD, ZSCAN16, CAPZA2, ALG10B, WDCP, BMPR1A, HAVCR1, PRR12, CERT1, DARS1, TET3, AC009063.3, SNORA26, NKAPD1, NBEAL2, ZBED4, RBIS, ARPC1B,
ENSG00000267519, SPAST, MAPK8IP1, DYNC1I1, NUDT19P5, FZD1, ENSG00000228201, SETD9, AC096536.2, IL2, SNCAIP-AS3, MIA2, PDHX, ZER1, ZNF511-PRAP1, AL160313.1, AC022146.2, LRRC8A, N4BP1, IL7, RORA, KRCC1, GNAS, SLC44A1, LSM4,
YWHAH, ENSG00000196096, SLC24A1, COLCA1, IL17RA, AL451007.2, SPATA24, RRM1, ZNF512, GUSBP2, ENSG00000250244, PGLS-DT, ACER2, LOXL2-AS1, TPMT, PPARD, C4orf54, UXT, NAT9, FOXM1, RRP7BP, BPTF, ANKRD19P, RNASEH2B, DDX5,
DNTTIP2, TXNDC11, LACTB2, PTX3, PTGES3, WSCD2, TMEM79, GKAP1, LARP4B, IL23A, ZNF416, LOC105371430, LOC105369167, EBI3, GMDS-DT, AP001025.1, TTC38, MTMR9, KHK, GCLM, GARS1, BSDC1, AC123912.1, LYSMD3, EIF2AK3,
HK2-DT, OGFRL1, AL513320.1, SEMA6A, AC079447.1, ENSG00000255790, PRECSIT, ENSG00000280221, MCU, BDNF, ENSG00000280303, CHTF18, SPATA41, NDUFS3, AC013726.1, Z93241.1, UBQLN4, AC034102.3, USP9X, ENSG00000227028, KIFC2, SRD5A1, PSMD2, UBXN10, SOWAHC,
AC004156.1, AL024474.2, HEATR6, TMBIM4, SNORD54, MIR596, ZBTB7A, RCAN3, CDCA8, SCRN3, AC016831.1, PPP2R2C, UFD1-AS1, RSRC1, AEBP2, KEAP1, TANGO6, EDC3, LINC02289, ENSG00000259066, SIGMAR1, GGPS1, AAGAB, KIF26B, ARHGEF2,
DAPK3, ANKRD23, MLLT10, COQ4, STX12, STAP2, RTKN2, C6orf120, FAM76A, ENSG00000260905, PTPRF, MAGOH-DT, ZFAS1, LOC101927661, RNU4ATAC, PNRC1, ZFYVE9, PIK3CA, ZC2HC1B, ST20-MTHFS, UBN1, KAT6A, ENSG00000280277, DHRS4, MEIS3,
CXXC4, SMAGP, PLXNA3, SLC44A3, LINC01864, SHANK2, ACTR3B, HSD3B7, KAT7, ARFGEF3, ZNF506, ENSG00000259088, INIP, C15orf40, MED6, ADIRF, SEPTIN4-AS1, CCDC97, FLVCR2, TNIP2, SBNO1, TFE3, CARF, CHP1, TRPM7,
KANSL1-AS1, SPATS2, FAM43A, MAN1C1, SHISA8, ENSG00000278144, NOM1, ENSG00000140650, LZTFL1, MIR942, MIR6781, TPM1, DYRK4, PEAK1, BICD1-AS1, SUGT1P4-STRA6LP-CCDC180, CFAP68, ILF2, CISH, LYPLA1, ZNF582-DT, VOPP1, CHPF2, DHRS7B, ENSG00000148362
